Gene list: Cowpox virus CPXV190 protein (gene: CPXV190 CDS)
Species: Homo sapiens
Database: Enrichr library Virus-Host PPI P-HIPSTer 2020
Set type: human proteins that interact, or are predicted to interact, with a virus or viral protein
Resource: http://phipster.org/

Genes (16):
APP, BAG3, BAK1, BBC3, EP300, GRB2, HSPA5, SMAD3, SRC, STAT1, STAT3, YWHAB, YWHAE, YWHAG, YWHAH, YWHAZ
